microRNA set: mmu04622 RIG I like receptor signaling pathway
Species: Mus musculus
Database: miEAA, miRWalk Pathways mature

microRNAs (32):
mmu-let-7b-5p mmu-miR-106b-5p mmu-miR-124-3p mmu-miR-125b-5p mmu-miR-134-5p mmu-miR-136-5p mmu-miR-141-3p mmu-miR-146a-5p mmu-miR-149-5p mmu-miR-155-5p mmu-miR-15a-5p mmu-miR-17-5p mmu-miR-181a-5p mmu-miR-19b-3p mmu-miR-200b-3p mmu-miR-200c-3p mmu-miR-20a-5p mmu-miR-223-3p mmu-miR-26a-5p mmu-miR-298-5p mmu-miR-301b-3p mmu-miR-30e-5p mmu-miR-324-3p mmu-miR-340-5p mmu-miR-34b-5p
mmu-miR-351-5p mmu-miR-425-5p mmu-mir-483 mmu-miR-541-5p mmu-miR-758-3p mmu-miR-7b-5p mmu-miR-9-5p
